Phenotype: abnormal smell perception
Species: Drosophila melanogaster
Database: FlyBase phenotype annotations (phenotypic class, or the anatomical structure affected)
Description: Phenotype that is any abnormality in sensory perception of smell (GO:0007608). 'sensory perception of smell' is defined as: 'The series of events required for an organism to receive an olfactory stimulus, convert it to a molecular signal, and recognize and characterize the signal. Olfaction involves the detection of chemical composition of an organism's ambient medium by chemoreceptors. This is a neurological process.'
Identifier: FBcv:0000404
Synonyms: olfaction defective; smell perception defective
Parent terms: is a abnormal sensory perception
Aspect: phenotypic class

Genes whose perturbation gives this phenotype (160):
- olfJ106: olfJ106<J106>
- olfactory-defective-A: olfactory-defective-A<1> (recessive) PMID:1904913
- acj6: acj6<6> (recessive) PMID:10069339; acj6<2> (recessive) PMID:10069339; acj6<5> (recessive) PMID:10069339; 3 more
- CG10939 (uncharacterized protein): CG10939<BG01295> PMID:17028343
- dati: dati<KG02689> PMID:25291190
- BG01563: BG01563<BG01563> PMID:17028343
- norpA: norpA<P41> PMID:7708738; norpA<P39> PMID:7708738; norpA<P55> PMID:7708738; 4 more
- cpo: cpo<BG01244> PMID:17028343
- Or67d: Or67d<GAL4-2> PMID:24623773; Or67d<Z5499> PMID:18653762
- btv: btv<1> PMID:9405700
- olfJ78: olfJ78<J78>
- smi65A: smi65A<1> PMID:9560402
- olfJ150: olfJ150<J150>
- sws: sws<olfE-x26> (recessive) PMID:2121923; sws<olfE-E2> PMID:9295388; sws<olfE-x26> PMID:12696671
- Lrrk: Lrrk<ex1> (adult stage) PMID:27648340
- BG01574: BG01574<BG01574> PMID:17028343
- para: para<sbl-2> PMID:2121923
- BG02745: BG02745<BG02745> PMID:17028343
- pdm3: pdm3<f00828> (adult stage, recessive) PMID:18614681
- Ir84a: Ir84a<GAL4> (recessive) PMID:21964331
- ota2: ota2<1> (recessive) PMID:2511068
- homer: homer<R102> (recessive) PMID:11784787
- BG01047: BG01047<BG01047> PMID:17028343
- rdgB: rdgB<P36> PMID:7807414; rdgB<ota1> (recessive) PMID:2511068
- rut: Adcy1<rut-1> PMID:17914903; Adcy1<rut-1> PMID:16135747; Adcy1<rut-1> PMID:11529480; 1 more
- dare: dare<3> (recessive) PMID:10498693; dare<1> (recessive) PMID:10498693; dare<1> (recessive)
- BG01707: BG01707<BG01707> PMID:17028343
- smi51A: smi51A<1> PMID:9560402
- CG42260: CG42260<MI01104> (adult stage) PMID:31625196; CG42260<f00046> (adult stage) PMID:31625196
- lilli: lilli<BG02206> PMID:17028343
- sgl: sgl<BG01214> PMID:17028343
- CG42699: Cep162<BG02427> PMID:22530061
- vainsB: vainsB<1> PMID:18653762
- Dyrk2: Dyrk2<1w17> (adult stage) PMID:24146926; Dyrk2<1> PMID:9560402
- olfS20: olfS20<S20>
- smi28E: smi28E<1> PMID:9560402
- lush: lush<1> PMID:11182097; lush<1> PMID:15664171; lush<1> (adult stage, recessive) PMID:9755202
- mtgo: mtgo<e02963> (recessive, third instar larval stage) PMID:30539716
- Arr1 (Arrestin 1): Arr1<1> (dominant) PMID:11792843; Arr1<2> (dominant) PMID:11792843
- Ubc4: Ubc4<EY05497> (adult stage) PMID:30710192
- futsch: futsch<olk1> (adult stage) PMID:15772149
- Dop1R2: Dop1R2<attP> PMID:26687359
- Osi23: Osi23<1> (adult stage) PMID:31006566; Osi23<2> (adult stage) PMID:31006566
- ptg: ptg<7> (recessive) PMID:2495539; ptg<2> (recessive) PMID:2495539; ptg<4> (recessive) PMID:2495539
- BG01693: BG01693<BG01693> PMID:17028343
- gb: gb<KG07905> (male) PMID:18066061
- smi45E: smi45E<1> PMID:9560402
- tai: tai<BG01746> (female limited) PMID:22530061
- smi27E: smi27E<1> PMID:9560402
- Xrp1: Xrp1<BG01279> PMID:17028343
- Trhn: Trhn<c01440> PMID:17376153
- jus (julius seizure): jus<BG02418> PMID:17028343
- Sod2: Sod2<n283> (adult stage) PMID:19148770
- psq (pipsqueak): psq<BG02327> PMID:17028343
- Mer: Mer<BG01543> PMID:17028343
- BG02209: BG02209<BG02209> PMID:17028343
- bin3 (bicoid-interacting protein 3): bin3<BG01416> PMID:17028343
- BG02510: BG02510<BG02510> PMID:17028343
- BG01095: BG01095<BG01095> PMID:17028343
- Or43b: Or43b<2> PMID:14586020; Or43b<1> PMID:14586020
- BG02348: BG02348<BG02348> PMID:17028343
- smi26D: smi26D<1> PMID:9560402
- Oct-TyrR: Oct-TyrR<a6-6> PMID:10713442; Oct-TyrR<neo30> PMID:10713442; Oct-TyrR<hono> PMID:10713442
- gig: gig<109> PMID:11487649
- Ota3: Ota3<1> (dominant, partially) PMID:2511068
- BG02053: BG02053<BG02053> PMID:17028343
- BG02439: BG02439<BG02439> PMID:17028343
- DAT: DAT<fmn> PMID:26687359
- ftz-f1: ftz-f1<BG01883> PMID:17028343
- mys (myospheroid): mys<olfC-J68>; mys<olfC-x14> (recessive) PMID:2121923; mys<olfC-x2> (recessive) PMID:2121923; 19 more
- BG01672: BG01672<BG01672> PMID:17028343
- Ir64a: Ir64a<MB05283> (adult stage) PMID:24362761; Ir64a<MB05283> PMID:23804096; Ir64a<MB05283> (recessive) PMID:21085119
- olfB: olfB<x4> (recessive, heat sensitive) PMID:2121923
- scrib: scrib<smi97B> (adult stage, male, recessive) PMID:12930751; scrib<smi97B-15A> (adult stage, male limited, recessive) PMID:12930751; scrib<smi97B-2A> (adult stage, female limited, recessive) PMID:12930751; 3 more
- lz: lz<3> PMID:9011068; lz<3> (semidominant) PMID:9011067; lz<DB> (recessive) PMID:9011068; 2 more
- ami (anosmic): ami<1>
- Hpb: Hpb<1> PMID:4220267
- Galphas: Gαs<R60> (somatic clone) PMID:20357107
- Rtnl1: Rtnl1<BG02077> PMID:17028343; Rtnl1<BG02081> PMID:17028343
- Moe: Moe<BG01015> PMID:17028343
- acd(2)5N18 (auditory courtship defective 5N18): acd(2)5N18<5N18> PMID:9405700
- esg: esg<BG02354> PMID:17028343
- olfA: olfA<x25> (recessive) PMID:2121923; olfA<x8> (recessive) PMID:2121923; olfA<x11> (recessive) PMID:2121923; 3 more
- Pino: Pino<smi21F> PMID:9560402; Pino<smi21F> (male) PMID:15719418; Pino<smi21F> (female) PMID:15719418
- SKIP: SKIP<BG00076> PMID:22530061
- Inx2: Inx2<BG02251> PMID:17028343
- SLIRP1: SLIRP1<GS1189> PMID:18773904
- BG01909: BG01909<BG01909> PMID:17028343
- smi61A (smell impaired 61A): smi61A<1> PMID:9560402
- GluClalpha: GluClα<unedited> (adult stage) PMID:39231215
- east: east<L1> (recessive) PMID:1426631; east<P3> (recessive) PMID:1426631; east<P6> (recessive) PMID:1426631; 7 more
- shakB: shakB<2> (heat sensitive) PMID:22623667
- BG02320: BG02320<BG02320> PMID:17028343
- trp: trp<9> (dominant) PMID:23185459; trp<2> (dominant) PMID:10366618; trp<1> (heat sensitive) PMID:10366618; 1 more
- BG01686: BG01686<BG01686> PMID:17028343
- BG00386: BG00386<BG00386> PMID:17028343
- Prps: Prps<MI01515> (adult stage) PMID:30710192; Prps<KG00420> (adult stage) PMID:30710192
- eag: eag<4PM> PMID:16135747; eag<hd15> (recessive) PMID:9671652; eag<X6> (recessive) PMID:9671652; 2 more
- mas: mas<P> PMID:7851790
- Calr: Calr<BG02566> PMID:17028343; Calr<10d> (recessive) PMID:12756487; Calr<BG02115> PMID:17028343
- Rfx (Rfx): Rfx<49> (larval stage) PMID:12403718
- iPLA2-VIA: iPLA2-VIA<Δ174> PMID:29909971; iPLA2-VIA<Δ192> PMID:29909971
- ota5: ota5<1> (male) PMID:2511068
- Sema5c: Sema5c<BG01245> PMID:17435226; Sema5c<BG01245> PMID:17028343
- Snmp1: Snmp1<Z0429> PMID:18653762; Snmp1<Z0429> PMID:24623773
- Nup188: Nup188<BG01711> (female limited) PMID:22530061
- RhoGAP18B: RhoGAP18B<1> PMID:19541615
- CG13377: CG13377<BG01596> PMID:17028343
- AcCoAS (Acetyl Coenzyme A synthase): AcCoAS<f03474> (conditional) PMID:19951294
- Ir8a: Ir8a<1> PMID:23804096
- geko: geko<1> PMID:10992166
- BG01564: BG01564<BG01564> PMID:17028343
- smi98B: smi98B<1> PMID:9560402
- olfS51: olfS51<S51>
- BG02169: BG02169<BG02169> PMID:17028343
- Pka-C1 (Protein kinase, cAMP-dependent, catalytic subunit 1): Pka-C1<X4> (heat sensitive) PMID:10467582
- ota7: ota7<1> (dominant, partially) PMID:2511068
- Pink1: Pink1<B9> (adult stage) PMID:24009736; Pink1<B9> PMID:25340511
- Sh: Sh<21> PMID:16135747
- LIMK1: LIMK1<agn-X1> (female)
- BG02314: BG02314<BG02314> PMID:17028343
- neur: neur<BG02391> PMID:18562639; neur<BG02391> PMID:17028343
- Orco: Orco<2> (adult stage) PMID:24362761; Orco<1> PMID:16332533; Orco<1> PMID:21613503; 9 more
- olfJ147: olfJ147<J147>
- BG01803: BG01803<BG01803> PMID:17028343
- trpl (transient receptor potential-like): trpl<302> (dominant) PMID:23185459
- BG01084: BG01084<BG01084> PMID:17028343
- park: park<25> (dominant, progressive) PMID:23871228
- ATP8B: ATP8B<f05203> PMID:24651716; ATP8B<f05203> PMID:24821794; ATP8B<4> PMID:24821794; 5 more
- mbm: mbm<N337>
- Plc21C: Plc21C<k31911> (recessive) PMID:23185459
- dnc: Pde4<dnc-1> PMID:11529480; Pde4<dnc-1> PMID:16135747; Pde4<dnc-1> PMID:17914903; 1 more
- olfF: olfF<x27> (recessive) PMID:2121923
- Gr63a: Gr63a<1> (recessive) PMID:23185459; Gr63a<1> (adult stage, female) PMID:20422037
- NaCP60E: NaCP60E<smi60E> PMID:12196396; NaCP60E<smi60E> PMID:9560402
- BG02181: BG02181<BG02181> PMID:17028343
- Itgbn: Itgbn<BG01037> PMID:17028343
- BG02491: BG02491<BG02491> PMID:17028343
- BG01918: BG01918<BG01918> PMID:17028343
- BG01533: BG01533<BG01533> PMID:17028343
- Or83c: Or83c<MB11142> PMID:24623773
- sca: sca<5-120> PMID:21499254
- Dop1R1: Dop1R1<attP> PMID:26687359
- anox: Acbp-Ank<GS1189> PMID:18773904
- Spn (Spinophilin): Spn<BG01796> PMID:17028343
- Amt: Amt<EY21789> (adult stage, recessive) PMID:25412082
- Paip1: Paip1<BG02470> PMID:17028343
- Cep290: Cep290<BG02326> PMID:17028343
- pain: pain<GAL4> PMID:22073144; pain<EP2451> PMID:22073144
- BG02386: BG02386<BG02386> PMID:17028343
- vainsE: vainsE<1> PMID:18653762
- BG02022: BG02022<BG02022> PMID:17028343
- amn: amn<28A> PMID:16135747
- kn: kn<col-85>
- BG02601: BG02601<BG02601> PMID:17028343
- raskol: raskol<BG02522> PMID:17028343
- Indf: Indf<A> PMID:7989222; Indf<B> PMID:7989222; Indf<A> (recessive) PMID:8978046; 6 more
- aru: aru<8.128> PMID:21818402; aru<S13> PMID:21818402
- ana: ana<1> (recessive) PMID:9240375; ana<9> (recessive) PMID:9240375
- olfJ11: olfJ11<J11>
